Organism: Pseudomonas aeruginosa PAO1
Source: iModulonDB, dataset precise411
Method: independent component analysis of an RNA expression compendium
Expression variance explained: 1.24%

Member genes:
- PA0038: hypothetical protein [Function unknown]
- osmC (PA0059): osmotically inducible protein OsmC [Post-translational modification, protein turnover,and chaperones]
- PA0060: hypothetical protein [Function unknown]
- PA0062: hypothetical protein
- pcaT (PA0229): dicarboxylic acid transporter PcaT [Amino acid transport and metabolism]
- PA0329: hypothetical protein [Function unknown]
- PA0332: hypothetical protein [Function unknown]
- pfpI (PA0355): protease PfpI [Function unknown]
- PA0460: hypothetical protein [Function unknown]
- PA0462: hypothetical protein [Post-translational modification, protein turnover,and chaperones]
- PA0489: phosphoribosyl transferase [Function unknown]
- PA0490: hypothetical protein [Function unknown]
- PA0536: hypothetical protein [Function unknown]
- PA0537: hypothetical protein [Function unknown]
- PA0543: hypothetical protein [Secondary metabolites biosynthesis, transport, and catabolism]
- PA0553: hypothetical protein
- PA0567: hypothetical protein [Function unknown]
- PA0588: hypothetical protein [Signal transduction mechanisms]
- PA0736a: hypothetical protein
- PA0737: hypothetical protein
- algU (PA0762): RNA polymerase sigma factor AlgU [Transcription]
- mucA (PA0763): sigma factor AlgU negative regulator MucA [Signal transduction mechanisms]
- mucB (PA0764): sigma factor AlgU regulator MucB [Signal transduction mechanisms]
- mucC (PA0765): positive regulator for alginate biosynthesis MucC [Signal transduction mechanisms]
- mucD (PA0766): serine protease MucD [Cell wall/membrane/envelope biogenesis]
- PA0833: hypothetical protein [Cell wall/membrane/envelope biogenesis]
- plcR (PA0843): phospholipase C accessory protein PlcR
- PA0853: oxidoreductase [Function unknown]
- fumC2 (PA0854): fumarate hydratase [Energy production and conversion]
- PA1111: hypothetical protein
- PA1114: hypothetical protein [Carbohydrate transport and metabolism]
- PA1242: hypothetical protein [Post-translational modification, protein turnover,and chaperones]
- PA1323: hypothetical protein [Signal transduction mechanisms]
- PA1324: hypothetical protein
- PA1404: hypothetical protein
- PA1408: hypothetical protein [Cell wall/membrane/envelope biogenesis]
- PA1471: hypothetical protein
- acnA (PA1562): aconitate hydratase [Energy production and conversion]
- PA1592: hypothetical protein
- PA1605: hypothetical protein [Function unknown]
- PA1606: hypothetical protein [Function unknown]
- PA1680: hypothetical protein [Function unknown]
- PA1745: hypothetical protein
- PA1797a: hypothetical protein
- PA1870: hypothetical protein
- PA1889: hypothetical protein
- PA1921: hypothetical protein [Secondary metabolites biosynthesis, transport, and catabolism]
- pqqA (PA1985): coenzyme PQQ synthesis protein A
- PA2021: hypothetical protein [Function unknown]
- PA2022: UDP-glucose 6-dehydrogenase [Cell wall/membrane/envelope biogenesis]
- galU (PA2023): UTP-glucose-1-phosphate uridylyltransferase [Cell wall/membrane/envelope biogenesis]
- fusA2 (PA2071): elongation factor G [Translation, ribosomal structure and biogenesis]
- PA2107: hypothetical protein
- PA2143: hypothetical protein [Function unknown]
- PA2148: hypothetical protein [Function unknown]
- PA2150: non-homologous end joining protein Ku [Replication, recombination and repair]
- PA2151: alpha-1,4-glucan:maltose-1-phosphate maltosyltransferase [Carbohydrate transport and metabolism]
- PA2167: hypothetical protein [Function unknown]
- PA2168: hypothetical protein [Function unknown]
- PA2175: hypothetical protein
- PA2176: hypothetical protein [Function unknown]
- PA2177: sensor/response regulator hybrid protein [Signal transduction mechanisms]
- pslN (PA2244): hypothetical protein [Replication, recombination and repair]
- PA2367: hypothetical protein [Function unknown]
- PA2414: L-sorbosone dehydrogenase [Carbohydrate transport and metabolism]
- PA2415: hypothetical protein [Function unknown]
- PA2417: transcriptional regulator [Transcription]
- PA2433: hypothetical protein
- PA2485: hypothetical protein
- PA2486: hypothetical protein
- PA2559a: hypothetical protein
- PA2562: hypothetical protein [Function unknown]
- PA2569: hypothetical protein
- PA2651: hypothetical protein [Function unknown]
- PA2708: hypothetical protein [Cell wall/membrane/envelope biogenesis]
- PA2747: hypothetical protein [Function unknown]
- PA2751: hypothetical protein [Function unknown]
- PA2754: hypothetical protein [Signal transduction mechanisms]
- PA2777: hypothetical protein [Inorganic ion transport and metabolism]
- PA2778: hypothetical protein [Function unknown]
- PA2779: hypothetical protein
- PA2815: acyl-CoA dehydrogenase [Lipid transport and metabolism]
- PA2883: hypothetical protein [Function unknown]
- PA2895: hypothetical protein
- PA2896: RNA polymerase sigma factor [Transcription]
- PA2987: lipoprotein-releasing system ABC transporter ATP-binding protein [Defense mechanisms]
- PA2988: hypothetical protein [Cell wall/membrane/envelope biogenesis]
- PA3023: lipid kinase [Lipid transport and metabolism]
- PA3031: hypothetical protein [Function unknown]
- PA3040: hypothetical protein [Function unknown]
- PA3041: hypothetical protein [Function unknown]
- PA3042: hypothetical protein
- PA3069: hypothetical protein
- wzz (PA3160): O-antigen chain length regulator [Cell wall/membrane/envelope biogenesis]
- PA3273: hypothetical protein
- PA3274: hypothetical protein
- PA3403a: hypothetical protein [Function unknown]
- PA3459: glutamine amidotransferase [Amino acid transport and metabolism]
- PA3460: acetyltransferase [Coenzyme transport and metabolism]
- PA3461: hypothetical protein [Carbohydrate transport and metabolism]
- PA3598: hypothetical protein [Function unknown]
- PA3691: hypothetical protein [Cell wall/membrane/envelope biogenesis]
- lptF (PA3692): outer membrane porin F [Cell wall/membrane/envelope biogenesis]
- PA3733a: hypothetical protein [Function unknown]
- PA3739: sodium/hydrogen antiporter [Inorganic ion transport and metabolism]
- PA3762: hypothetical protein [Function unknown]
- PA3788: hypothetical protein [Function unknown]
- PA3795: oxidoreductase [Energy production and conversion]
- PA3796: hypothetical protein [Function unknown]
- PA3819: hypothetical protein [Function unknown]
- pcs (PA3857): phosphatidylcholine synthase [Lipid transport and metabolism]
- PA3886a: hypothetical protein
- PA3888: ABC transporter permease [Amino acid transport and metabolism]
- PA3889: ABC transporter [Cell wall/membrane/envelope biogenesis]
- PA3890: ABC transporter permease [Inorganic ion transport and metabolism]
- PA3891: ABC transporter ATP-binding protein [Amino acid transport and metabolism]
- PA3902: hypothetical protein [Function unknown]
- PA3945: hypothetical protein [Translation, ribosomal structure and biogenesis]
- PA3952: hypothetical protein [Function unknown]
- PA3962: hypothetical protein [Function unknown]
- PA4154: hypothetical protein [Signal transduction mechanisms]
- fepB (PA4159): iron-enterobactin transporter periplasmic binding protein [Inorganic ion transport and metabolism]
- ppgL (PA4204): gluconolactonase PpgL [Carbohydrate transport and metabolism]
- fppA (PA4295): Flp prepilin peptidase FppA [Post-translational modification, protein turnover,and chaperones]
- PA4311: hypothetical protein [Cell wall/membrane/envelope biogenesis]
- PA4338: acyltransferase [Lipid transport and metabolism]
- PA4344: hydrolase [Function unknown]
- PA4345: hypothetical protein [Function unknown]
- PA4346: hypothetical protein
- PA4390: hypothetical protein [Cell wall/membrane/envelope biogenesis]
- PA4394: hypothetical protein [Cell wall/membrane/envelope biogenesis]
- PA4575: hypothetical protein
- PA4713: hypothetical protein [Function unknown]
- PA4738: hypothetical protein [Function unknown]
- PA4739: hypothetical protein [Function unknown]
- PA4785: acetyl-CoA acetyltransferase [Lipid transport and metabolism]
- PA4786: 3-ketoacyl-ACP reductase [Lipid transport and metabolism]
- PA4788: hypothetical protein [Lipid transport and metabolism]
- osmE (PA4876): OsmE family transcriptional regulator [Translation, ribosomal structure and biogenesis]
- PA4877: hypothetical protein [Function unknown]
- PA4879: hypothetical protein [Cell wall/membrane/envelope biogenesis]
- PA4880: bacterioferritin [Inorganic ion transport and metabolism]
- PA4972: hypothetical protein [Function unknown]
- phaF (PA5060): polyhydroxyalkanoate synthesis protein PhaF [Function unknown]
- PA5061: hypothetical protein [Function unknown]
- mdoH (PA5077): glucosyltransferase MdoH [Cell wall/membrane/envelope biogenesis]
- blc (PA5107): outer membrane lipoprotein Blc [Cell wall/membrane/envelope biogenesis]
- PA5108: hypothetical protein [Function unknown]
- PA5178: hypothetical protein [Function unknown]
- PA5182: hypothetical protein
- PA5183: hypothetical protein
- PA5212: hypothetical protein [Function unknown]
- algR (PA5261): alginate biosynthesis regulatory protein AlgR [Transcription]
- algZ (PA5262): alginate biosynthesis protein AlgZ/FimS [Signal transduction mechanisms]
- poxB (PA5297): pyruvate dehydrogenase [Amino acid transport and metabolism]
- PA5352: hypothetical protein [Function unknown]
- PA5423: hypothetical protein [Function unknown]
- PA5424: hypothetical protein [Function unknown]
- PA5460: hypothetical protein [Function unknown]
- PA5473: hypothetical protein [Inorganic ion transport and metabolism]
- PA5481: hypothetical protein [Function unknown]
- PA5482: hypothetical protein
- algB (PA5483): two-component response regulator AlgB [Signal transduction mechanisms]
- PA5484: two-component sensor [Signal transduction mechanisms]
- PA5526: hypothetical protein [Cell wall/membrane/envelope biogenesis]

iModulon: RpoS-1 iModulon
Regulator: AlgU or RpoN
Function: General stress response
Category: Stress Response
Overlap with the known regulon: precision 7%, recall 20%
